# Nr3c1

Organism: Rattus norvegicus
Source: miEAA, TransmiR Transcription factors precursor

microRNAs (7):
rno-mir-297, rno-mir-138-1, rno-mir-935, rno-mir-296, rno-mir-34c, rno-let-7i, rno-mir-494
